Retinal Dystrophy and Obesity
Homo sapiens, Rat Genome Database disease ontology annotations

Identifier: DOID:9009014
Synonyms: RDOB; TUB-RELATED CONDITION; TUB-RELATED DISORDERS
Parent terms: is a fundus dystrophy; is a obesity
Evidence codes: IAGP association of genotype and phenotype

Genes annotated directly (1):
- TUB (TUB bipartite transcription factor): IAGP from OMIM; IAGP from ClinVar PMID:25741868; IAGP from ClinVar PMID:28492532
